Organism: Danio rerio
Source: ZFIN single-gene phenotypes, by affected structure or process
Aspect: zebrafish anatomy

Genes whose perturbation gives this phenotype (1):
- cntn2 (contactin 2): (neuron loose) zy8Tg + MO1-cntn2 ZDB-PUB-180520-6; (neuron loose) cntn2<zou20/zou20>; zy8Tg + MO1-cntn2 ZDB-PUB-180520-6

Phenotype: nucleus of the medial longitudinal fasciculus medulla oblongata
Identifier: ZFA:0000815
Parent terms: is a hindbrain nucleus; part of medulla oblongata
